GO term: positive regulation of syncytium formation by plasma membrane fusion
Species: Homo sapiens
Database: Gene Ontology annotations
Description: Any process that increases the frequency, rate or extent of the formation of a syncytium, a mass of cytoplasm containing several nuclei enclosed within a single plasma membrane, by the fusion of the plasma membranes of two or more individual cells.
Identifier: GO:0060143
Parent terms: is a positive regulation of cellular component organization; is a regulation of syncytium formation by plasma membrane fusion
Regulates: positively regulates syncytium formation by cell-cell fusion
Child terms with annotated genes: positive regulation of macrophage fusion (4); positive regulation of myoblast fusion (9)
Aspect: biological process
Evidence codes: IMP mutant phenotype

Genes annotated directly (2):
- RAPGEF3 (Rap guanine nucleotide exchange factor 3): involved in, IMP (occurs in placental epithelial cell) PMID:23867755
- CAMK1 (calcium/calmodulin dependent protein kinase I): involved in, IMP (occurs in placental epithelial cell) PMID:23867755

Further genes annotated to more specific terms (13):
ADGRB1, EHD1, CD53, RIPOR2, SCGB3A1, EHD2, MAPK14, TREM2, DCSTAMP, TYROBP, MYOD1, CAPN2, ADAM9
